3',5'-cyclic-nucleotide phosphodiesterase activity
Candida parapsilosis CDC317, Gene Ontology annotations

Catalysis of the reaction: a nucleoside 3',5'-cyclic phosphate + H2O = a nucleoside 5'-phosphate.

Identifier: GO:0004114
Synonyms: 3',5' cyclic-nucleotide phosphodiesterase activity
Parent terms: is a cyclic-nucleotide phosphodiesterase activity
Child terms with annotated genes: 3',5'-cyclic-GMP phosphodiesterase activity (1)
Aspect: molecular function
Evidence codes: IEA electronic annotation

Genes annotated directly (1):
- PDE2 (3',5'-cyclic-nucleotide phosphodiesterase): enables, IEA

Further genes annotated to more specific terms (1):
- PDE1 (3',5'-cyclic-nucleotide phosphodiesterase PDE1)
